# SHREC complex

Organism: Aspergillus nidulans FGSC A4
Source: Gene Ontology annotations
Aspect: cellular component
Evidence codes: IBA biological aspect of ancestor; IEA electronic annotation

A histone deacetylase complex that contains a core of four proteins -- Clr1, Clr2, Clr3, and Mit1 in fission yeast -- and localizes to all heterochromatic regions in the genome as well as some euchromatic sites. The complex is involved in regulating nucleosome positioning to assemble higher-order chromatin structures.

Genes annotated directly (2):
- hdaA (histone deacetylase HDA1): part of, IEA
- ANIA_10089 (uncharacterized protein): part of, IBA; IEA

Identifier: GO:0070824
Synonyms: Snf2/HDAC containing repressor complex; Snf2/Hdac repressive complex
Parent terms: is a NuRD complex
